GOBP_ANTI_MULLERIAN_HORMONE_RECEPTOR_SIGNALING_PATHWAY
Homo sapiens, MSigDB 2026.2.Hs, GO biological process

anti-Mullerian hormone receptor signaling pathway

Exact source: GO:1990262

Members (6):
SMAD5 AMH DKK3 AMHR2 BMPR1A SMAD1
